increased long bone epiphyseal plate size
Rattus norvegicus, Rat Genome Database, Mammalian Phenotype annotations

greater than the normal size of the cartilaginous center of ossification located at one or both ends of bones between the epiphysis (end) and the diaphysis (shaft) of long bones; longitudinal growth of the bone occurs at the plate during development in children and juveniles

Identifier: MP:0006398
Synonyms: enlarged long bone epiphyseal plate; expanded long bone epiphyseal plate
Parent terms: is a abnormal long bone epiphyseal plate morphology

Genes whose perturbation gives this phenotype (1):
- Prkg2 (protein kinase cGMP-dependent 2): PMID:15466490
